Gene list: meiosis II (GO:0007135)
Species: Caenorhabditis elegans
Database: WormEnrichr library Coexpression Predicted GO Biological Process 2018
Set type: genes predicted for the term from their co-expression with genes already linked to it

Genes (93):
- crn-1 (Flap endonuclease 1)
- hcf-1 (Host cell factor homolog hcf-1)
- hrpa-1 (Heterogeneous nuclear ribonucleoprotein A1)
- npp-10 (Nuclear pore complex protein Nup98)
- zen-4 (Kinesin-like protein)
- hel-1 (Spliceosome RNA helicase DDX39B homolog)
- ced-9 (Apoptosis regulator ced-9)
- cyk-4 (Rac GTPase-activating protein 1)
- asd-1 (RRM domain-containing protein)
- efl-1 (E2F/DP family winged-helix DNA-binding domain-containing protein)
- ani-1 (Anillin-like protein 1)
- cdt-1 (CDT1 Geminin-binding domain-containing protein)
- dsh-2 (DiSHevelled related)
- tam-1 (RING-type domain-containing protein)
- capg-1 (Condensin complex subunit capg-1)
- npp-5 (Nuclear pore complex protein 5)
- pola-1 (DNA polymerase)
- emb-5 (Suppressor of Ty 6 homolog)
- lex-1 (Tat-binding homolog 7)
- rae-1 (mRNA export factor rae-1)
- kle-2 (Condensin-2 complex subunit kle-2)
- ccr-4 (poly(A)-specific ribonuclease)
- mes-4 (Histone-lysine N-methyltransferase mes-4)
- pri-1 (DNA primase small subunit)
- nasp-2 (Tetratricopeptide SHNi-TPR domain-containing protein)
- ctf-4 (WDHD1/CFT4 second beta-propeller domain-containing protein)
- jmjd-2 (Lysine-specific demethylase 4)
- hcp-6 (Condensin-2 complex subunit hcp-6)
- capg-2 (CAP-G condensin subunit)
- skp-1 (mammalian SKIP (Ski interacting protein) homolog)
- ran-1 (GTP-binding nuclear protein ran-1)
- nrde-3 (Nuclear RNAi defective-3 protein)
- lin-54 (CRC domain-containing protein;Protein lin-54)
- lmn-1 (Lamin-1)
- xpo-1 (Exportin-1 C-terminal domain-containing protein;Importin N-terminal domain-containing protein)
- cdk-1 (Cyclin-dependent kinase 1)
- F56F11.4 (AAA+ ATPase domain-containing protein)
- bub-3 (Mitotic checkpoint protein bub-3)
- rnr-1 (Ribonucleoside-diphosphate reductase large subunit)
- knl-1 (Outer kinetochore KNL1 complex subunit knl-1)
- lin-35 (Retinoblastoma-like protein homolog lin-35)
- npp-18 (Nucleoporin SEH1)
- brc-1 (Breast cancer type 1 susceptibility protein homolog;RING-type E3 ubiquitin transferase BRCA1)
- T19H12.2 (Acidic leucine-rich nuclear phosphoprotein 32-related protein 2)
- pole-2 (putative DNA polymerase epsilon subunit 2)
- swsn-2.2 (SWI/SNF chromatin-remodeling accessory subunit 2)
- prmt-9 (PRotein arginine MethylTransferase)
- mdf-2 (HORMA domain-containing protein;Mitotic spindle assembly checkpoint protein MAD2A)
- cdl-1 (Histone RNA hairpin-binding protein)
- pbrm-1 (Bromo domain-containing protein;HMG box domain-containing protein)
- mcm-10 (Protein MCM10 homolog)
- rha-1 (ATP-dependent RNA helicase A;RNA helicase)
- lin-65 (ML domain-containing protein;RING-type domain-containing protein;uncharacterized protein)
- lin-53 (putative histone-binding protein lin-53)
- act-2 (Actin-2)
- cyb-1 (G2/mitotic-specific cyclin-B1)
- prp-19 (Pre-mRNA-processing factor 19)
- saps-1 (Serine/threonine-protein phosphatase 6 regulatory subunit)
- icp-1 (Inner centromere protein ARK-binding domain-containing protein)
- ergo-1 (Piwi domain-containing protein;Piwi-like protein ergo-1)
- wdr-5.1 (WD repeat-containing protein wdr-5.1)
- scc-1 (Sister chromatid cohesion protein 1)
- ubr-5 (E3 ubiquitin-protein ligase UBR5)
- pig-1 (Maternal embryonic leucine zipper kinase)
- rpa-2 (Replication protein A C-terminal domain-containing protein)
- sftb-1 (Splicing factor 3B subunit 1 domain-containing protein)
- ddx-15 (Pre-mRNA-splicing factor ATP-dependent RNA helicase ddx-15;RNA helicase)
- rsp-2 (putative splicing factor, arginine/serine-rich 2)
- pcn-1 (Proliferating cell nuclear antigen)
- mrg-1 (Mortality factor related protein 1)
- zyg-12 (Zygote defective protein 12)
- fzy-1 (WD repeat-containing protein fzy-1)
- sur-6 (Serine/threonine-protein phosphatase 2A regulatory subunit sur-6)
- tba-1 (Tubulin alpha chain)
- hsr-9 (Protein hsr-9)
- ung-1 (Uracil-DNA glycosylase)
- rsp-6 (putative splicing factor, arginine/serine-rich 6)
- npp-8 (Nucleoporin Nup133/Nup155-like C-terminal domain-containing protein;Nucleoporin Nup133/Nup155-like N-terminal domain-containing protein;Nucleoporin_N domain-containing protein)
- sdc-1 (C2H2-type domain-containing protein;Zinc finger protein sdc-1)
- sup-17 (Disintegrin and metalloproteinase domain-containing protein 10 homolog)
- dscc-1 (Sister chromatid cohesion protein DCC1)
- tba-2 (Tubulin alpha-2 chain)
- rfc-3 (Replication factor C subunit 3)
- isw-1 (Chromatin-remodeling complex ATPase chain isw-1)
- set-1 (Histone-lysine N-methyltransferase set-1;SET domain-containing protein)
- mcm-7 (DNA replication licensing factor MCM7)
- drsh-1 (Ribonuclease 3)
- mcm-4 (DNA replication licensing factor mcm-4)
- ulp-2 (Ubiquitin-like protease 2;Ubiquitin-like protease family profile domain-containing protein)
- top-2 (DNA topoisomerase 2 top-2)
- mis-12 (uncharacterized protein)
- mei-1 (Meiotic spindle formation protein mei-1)
- spt-16 (FACT complex subunit spt-16)
